# resistance to chemicals: decreased (4-chlorophenol)

Organism: Saccharomyces cerevisiae S288C
Source: Saccharomyces Genome Database phenotype annotations

Genes whose perturbation gives this phenotype (142):
- ADE12 (adenylosuccinate synthase): null, systematic mutation set PMID:20967895
- AIM10 (putative proline--tRNA ligase AIM10): null, systematic mutation set PMID:20967895
- AIM26 (Aim26p): null, systematic mutation set PMID:20967895
- APM3 (Apm3p): null, systematic mutation set PMID:20967895
- ARD1 (peptide alpha-N-acetyltransferase complex A subunit ARD1): null, systematic mutation set PMID:20967895
- ARO1 (pentafunctional protein ARO1p): null, systematic mutation set PMID:20967895
- ARO7 (chorismate mutase ARO7): null, systematic mutation set PMID:20967895
- ATG26 (sterol 3-beta-glucosyltransferase): null, systematic mutation set PMID:20967895
- ATG38 (Atg38p): null, systematic mutation set PMID:20967895
- ATP11 (Atp11p): null, systematic mutation set PMID:20967895
- ATP5 (F1F0 ATP synthase subunit 5): null, systematic mutation set PMID:20967895
- ATP7 (F1F0 ATP synthase subunit d): null, systematic mutation set PMID:20967895
- BUD22 (Bud22p): null, systematic mutation set PMID:20967895
- CCE1 (cruciform cutting endonuclease): null, systematic mutation set PMID:20967895
- CLB4 (B-type cyclin CLB4): null, systematic mutation set PMID:20967895
- CLC1 (clathrin light chain CLC1): null, systematic mutation set PMID:20967895
- COQ9 (ubiquinone biosynthesis protein COQ9): null, systematic mutation set PMID:20967895
- COX14 (Cox14p): null, systematic mutation set PMID:20967895
- CRR1 (putative glycosylase): null, systematic mutation set PMID:20967895
- CTK2 (Ctk2p): null, systematic mutation set PMID:20967895
- CYS3 (cystathionine gamma-lyase CYS3): null, systematic mutation set PMID:20967895
- CYS4 (cystathionine beta-synthase CYS4): null, systematic mutation set PMID:20967895
- DCP1 (Dcp1p): null, heterozygous diploid, competitive growth, increased sensitivity to the IC10 concentration of 4-chlorophenol relative to wt PMID:36087727
- DEF1 (DNA damage-responsive RNA polymerase-degradation factor DEF1): null, systematic mutation set PMID:20967895
- DHH1 (DExD/H-box ATP-dependent RNA helicase DHH1): null, systematic mutation set PMID:20967895
- DIA4 (putative serine--tRNA ligase DIA4): null, systematic mutation set PMID:20967895
- DIS3 (exosome catalytic subunit DIS3): null, heterozygous diploid, competitive growth, increased sensitivity to the IC10 concentration of 4-chlorophenol relative to wt PMID:36087727
- DOC1 (anaphase promoting complex subunit DOC1): null, systematic mutation set PMID:20967895
- ELM1 (serine/threonine protein kinase ELM1): null, systematic mutation set PMID:20967895
- ENT2 (epsin): null, systematic mutation set PMID:20967895
- ERG28 (Erg28p): null, systematic mutation set PMID:20967895
- ERG3 (C-5 sterol desaturase): null, systematic mutation set PMID:20967895
- ERG4 (delta(24(24(1)))-sterol reductase): null, systematic mutation set PMID:20967895
- FLX1 (flavin adenine dinucleotide transporter FLX1): null, systematic mutation set PMID:20967895
- FRE1 (ferric/cupric-chelate reductase): null, systematic mutation set PMID:20967895
- GET1 (GET complex subunit GET1): null, systematic mutation set PMID:20967895
- GET2 (GET complex subunit GET2): null, systematic mutation set PMID:20967895
- GLO3 (ADP-ribosylation factor GTPase-activating protein): null, systematic mutation set PMID:20967895
- GPX1 (glutathione peroxidase GPX1): null, systematic mutation set PMID:20967895
- HCR1 (translation initiation factor eIF3 core subunit j): null, systematic mutation set PMID:20967895
- HCS1 (ATP-dependent 5'-3' DNA helicase HCS1): null, systematic mutation set PMID:20967895
- IES3 (Ies3p): null, systematic mutation set PMID:20967895
- ISA1 (Fe-binding Fe/S cluster assembly protein ISA1): null, systematic mutation set PMID:20967895
- IXR1 (DNA-binding transcription repressor IXR1): null, systematic mutation set PMID:20967895
- KCS1 (inositol polyphosphate kinase KCS1): null, systematic mutation set PMID:20967895
- MET7 (tetrahydrofolate synthase): null, systematic mutation set PMID:20967895
- MMR1 (Mmr1p): null, systematic mutation set PMID:20967895
- MMS22 (Mms22p): null, systematic mutation set PMID:20967895
- MPS3 (Mps3p): null, heterozygous diploid, competitive growth, increased sensitivity to the IC10 concentration of 4-chlorophenol relative to wt PMID:36087727
- MRPL10 (mitochondrial 54S ribosomal protein uL15m MRPL10): null, systematic mutation set PMID:20967895
- MRPL13 (mitochondrial 54S ribosomal protein mL50 MRPL13): null, systematic mutation set PMID:20967895
- MSC3 (Msc3p): null, systematic mutation set PMID:20967895
- MSH1 (mismatch repair ATPase MSH1): null, systematic mutation set PMID:20967895
- MSK1 (lysine--tRNA ligase MSK1): null, systematic mutation set PMID:20967895
- MSS51 (Mss51p): null, systematic mutation set PMID:20967895
- NCW2 (Ncw2p): null, systematic mutation set PMID:20967895
- NFU1 (Nfu1p): null, systematic mutation set PMID:20967895
- NIP7 (ribosome biosynthesis protein NIP7): null, heterozygous diploid, competitive growth, increased sensitivity to the IC10 concentration of 4-chlorophenol relative to wt PMID:36087727
- NOT5 (CCR4-NOT core subunit NOT5): null, systematic mutation set PMID:20967895
- NPA3 (GTPase NPA3): null, heterozygous diploid, competitive growth, increased sensitivity to the IC10 concentration of 4-chlorophenol relative to wt PMID:36087727
- NUP120 (Nup120p): null, systematic mutation set PMID:20967895
- NUP133 (Nup133p): null, systematic mutation set PMID:20967895
- NUP84 (Nup84p): null, systematic mutation set PMID:20967895
- ORC6 (origin recognition complex subunit 6): null, heterozygous diploid, competitive growth, increased sensitivity to the IC10 concentration of 4-chlorophenol relative to wt PMID:36087727
- PBA1 (Pba1p): null, systematic mutation set PMID:20967895
- PEP3 (tethering complex subunit PEP3): null, systematic mutation set PMID:20967895
- PER1 (Per1p): null, systematic mutation set PMID:20967895
- PEX13 (peroxin PEX13): null, systematic mutation set PMID:20967895
- PNP1 (purine-nucleoside phosphorylase): null, systematic mutation set PMID:20967895
- PPT2 (holo-): null, systematic mutation set PMID:20967895
- PRO1 (glutamate 5-kinase): null, systematic mutation set PMID:20967895
- PRO2 (glutamate-5-semialdehyde dehydrogenase): null, systematic mutation set PMID:20967895
- PTC4 (type 2C protein phosphatase PTC4): null, systematic mutation set PMID:20967895
- PTM1 (Ptm1p): null, systematic mutation set PMID:20967895
- PUT3 (Put3p): null, systematic mutation set PMID:20967895
- RFC1 (replication factor C subunit 1): null, heterozygous diploid, competitive growth, increased sensitivity to the IC10 concentration of 4-chlorophenol relative to wt PMID:36087727
- RGP1 (Rgp1p): null, systematic mutation set PMID:20967895
- RGT1 (Rgt1p): null, systematic mutation set PMID:20967895
- RIC1 (Ric1p): null, systematic mutation set PMID:20967895
- RML2 (mitochondrial 54S ribosomal protein uL2m RML2): null, systematic mutation set PMID:20967895
- RPB9 (DNA-directed RNA polymerase II core subunit RPB9): null, systematic mutation set PMID:20967895
- RPL10 (60S ribosomal protein uL16 RPL10): null, heterozygous diploid, competitive growth, increased sensitivity to the IC10 concentration of 4-chlorophenol relative to wt PMID:36087727
- RPL13B (60S ribosomal protein eL13 RPL13B): null, systematic mutation set PMID:20967895
- RPL17B (60S ribosomal protein uL22 RPL17B): null, systematic mutation set PMID:20967895
- RPL39 (60S ribosomal protein eL39 RPL39): null, systematic mutation set PMID:20967895
- RPN2 (proteasome regulatory particle base subunit RPN2): null, heterozygous diploid, competitive growth, increased sensitivity to the IC10 concentration of 4-chlorophenol relative to wt PMID:36087727
- RPP2B (ribosomal protein P2 RPP2B): null, systematic mutation set PMID:20967895
- RPS26B (40S ribosomal protein eS26 RPS26B): null, systematic mutation set PMID:20967895
- RPS9B (40S ribosomal protein uS4 RPS9B): null, systematic mutation set PMID:20967895
- RRG1 (Rrg1p): null, systematic mutation set PMID:20967895
- RSM7 (mitochondrial 37S ribosomal protein uS7m RSM7): null, systematic mutation set PMID:20967895
- RTC6 (mitochondrial 54S ribosomal protein bL36m RTC6): null, systematic mutation set PMID:20967895
- SIT4 (type 2A-related serine/threonine-protein phosphatase SIT4): null, systematic mutation set PMID:20967895
- SKA1 (Ska1p): null, systematic mutation set PMID:20967895
- SLM4 (Slm4p): null, systematic mutation set PMID:20967895
- SLM5 (asparagine--tRNA ligase SLM5): null, systematic mutation set PMID:20967895
- SLS1 (Sls1p): null, systematic mutation set PMID:20967895
- SME1 (mRNA splicing protein SME1): null, heterozygous diploid, competitive growth, increased sensitivity to the IC10 concentration of 4-chlorophenol relative to wt PMID:36087727
- SND3 (Snd3p): null, systematic mutation set PMID:20967895
- SNF2 (SWI/SNF catalytic subunit SNF2): null, systematic mutation set PMID:20967895
- SNF6 (Snf6p): null, systematic mutation set PMID:20967895
- SPT23 (Spt23p): null, systematic mutation set PMID:20967895
- SPT7 (SAGA histone acetyltransferase complex subunit SPT7): null, systematic mutation set PMID:20967895
- SSH1 (Ssh1p): null, systematic mutation set PMID:20967895
- SSZ1 (ribosome-associated complex protein SSZ1): null, systematic mutation set PMID:20967895
- STO1 (Sto1p): null, systematic mutation set PMID:20967895
- SYO1 (Syo1p): null, systematic mutation set PMID:20967895
- TAF14 (TATA-binding protein-associated factor TAF14): null, systematic mutation set PMID:20967895
- TAF3 (Taf3p): null, heterozygous diploid, competitive growth, increased sensitivity to the IC10 concentration of 4-chlorophenol relative to wt PMID:36087727
- TFC7 (transcription factor TFIIIC subunit TFC7): null, heterozygous diploid, competitive growth, increased sensitivity to the IC10 concentration of 4-chlorophenol relative to wt PMID:36087727
- TGL3 (bifunctional triglyceride lipase/lysophosphatidylethanolamine acyltransferase): null, systematic mutation set PMID:20967895
- THI72 (thiamine transporter): null, systematic mutation set PMID:20967895
- THP1 (Thp1p): null, systematic mutation set PMID:20967895
- TUL1 (ubiquitin-protein ligase TUL1): null, systematic mutation set PMID:20967895
- UCC1 (Ucc1p): null, systematic mutation set PMID:20967895
- UFD4 (putative ubiquitin-protein ligase UFD4): null, systematic mutation set PMID:20967895
- UGO1 (mitofusin complex protein UGO1): null, systematic mutation set PMID:20967895
- UME6 (DNA-binding transcriptional regulator UME6): null, systematic mutation set PMID:20967895
- UPS1 (Ups1p): null, systematic mutation set PMID:20967895
- VID22 (Vid22p): null, systematic mutation set PMID:20967895
- VMA6 (H(+)-transporting V0 sector ATPase subunit d): null, systematic mutation set PMID:20967895
- VPS24 (ESCRT-III subunit protein VPS24): null, systematic mutation set PMID:20967895
- VPS33 (tethering complex ATP-binding subunit VPS33): null, systematic mutation set PMID:20967895
- VPS51 (Vps51p): null, systematic mutation set PMID:20967895
- VPS53 (Vps53p): null, systematic mutation set PMID:20967895
- VPS54 (Vps54p): null, systematic mutation set PMID:20967895
- VPS61 (Dubious open reading frame; unlikely to encode a functional protein, based on available experimental and comparative sequence data; not conserved in closely related Saccharomyces species; 4% of ORF overlaps the verified gene RGP1; deletion causes a vacuolar protein sorting defect): null, systematic mutation set PMID:20967895
- VPS63 (Vps63p): null, systematic mutation set PMID:20967895
- VPS64 (Vps64p): null, systematic mutation set PMID:20967895
- YCG1 (condensin subunit YCG1): null, heterozygous diploid, competitive growth, increased sensitivity to the IC10 concentration of 4-chlorophenol relative to wt PMID:36087727; null, heterozygous diploid, competitive growth, increased sensitivity to the IC50 concentration of 4-chlorophenol relative to wt PMID:36087727
- YDL016C: null, heterozygous diploid, competitive growth, increased sensitivity to the IC50 concentration of 4-chlorophenol relative to wt PMID:36087727
- YDL172C: null, systematic mutation set PMID:20967895
- YDR149C: null, systematic mutation set PMID:20967895
- YKL031W: null, systematic mutation set PMID:20967895
- YKL169C: null, systematic mutation set PMID:20967895
- YLR030W (uncharacterized protein): null, systematic mutation set PMID:20967895
- YLR225C (uncharacterized protein): null, systematic mutation set PMID:20967895
- YLR358C (uncharacterized protein): null, systematic mutation set PMID:20967895
- YOL107W (uncharacterized protein): null, systematic mutation set PMID:20967895
- YPR142C: null, heterozygous diploid, competitive growth, increased sensitivity to the IC10 concentration of 4-chlorophenol relative to wt PMID:36087727
- YPT6 (Rab family GTPase YPT6): null, systematic mutation set PMID:20967895
- ZAP1 (Zap1p): null, systematic mutation set PMID:20967895

Parent terms: is a resistance to chemicals: decreased
